Organism: Canis lupus familiaris
Source: Gene Ontology annotations
Aspect: biological process
Evidence codes: IBA biological aspect of ancestor; IEA electronic annotation; ISS sequence or structural similarity

Genes annotated directly (8):
- ACKR3 (atypical chemokine receptor 3): involved in, ISS; IEA
- DSTYK (dual serine/threonine and tyrosine protein kinase): involved in, IBA; IEA; ISS
- DUSP15 (dual specificity phosphatase 15): involved in, IBA
- RAPGEF2 (Rap guanine nucleotide exchange factor 2): involved in, ISS
- PDE8B (phosphodiesterase 8B): involved in, IBA
- CCL3 (chemokine (C-C motif) ligand 3): involved in, ISS
- CD44 (CD44 molecule): involved in, IEA; IBA
- THPO (thrombopoietin): involved in, IBA; IEA; ISS

Genes annotated directly: involved in, IEA (76):
- ADCYAP1 (adenylate cyclase activating polypeptide 1)
- ANGPT1 (angiopoietin 1)
- APOE (apolipoprotein E)
- ARHGAP8 (Rho GTPase activating protein 8)
- ARRB1 (arrestin beta 1)
- BMPER (BMP binding endothelial regulator)
- BRAF (B-Raf proto-oncogene, serine/threonine kinase)
- CALCR (calcitonin receptor)
- CARD9 (caspase recruitment domain family member 9)
- CCL19 (C-C motif chemokine ligand 19)
- CCL21 (C-C motif chemokine ligand 21)
- CCR1 (chemokine (C-C motif) receptor 1)
- CD36 (CD36 molecule)
- CD74 (CD74 molecule)
- CHRNA7 (cholinergic receptor nicotinic alpha 7 subunit)
- CSF1R (colony stimulating factor 1 receptor)
- CXCL17 (C-X-C motif chemokine ligand 17)
- DENND2B (DENN domain containing 2B)
- DNAJC27 (DnaJ heat shock protein family (Hsp40) member C27)
- EGFR (epidermal growth factor receptor)
- ERBB4 (erb-b2 receptor tyrosine kinase 4)
- F2R (coagulation factor II thrombin receptor)
- FERMT2 (FERM domain containing kindlin 2)
- FFAR4 (free fatty acid receptor 4)
- FGB (fibrinogen beta chain)
- FGF19 (fibroblast growth factor 19)
- FGF21 (fibroblast growth factor 21)
- FGF23 (fibroblast growth factor 23)
- FGF4 (fibroblast growth factor 4)
- FGFR4 (fibroblast growth factor receptor 4)
- FGG (fibrinogen gamma chain)
- FPR2 (formyl peptide receptor 2)
- GAREM1 (GRB2 associated regulator of MAPK1 subtype 1)
- GCG (glucagon)
- GPR183 (G protein-coupled receptor 183)
- GPR55 (G protein-coupled receptor 55)
- HAND2 (heart and neural crest derivatives expressed 2)
- HAVCR2 (hepatitis A virus cellular receptor 2)
- HMGB1 (high mobility group box 1)
- HRAS (HRas proto-oncogene, GTPase)
- HTR2B (5-hydroxytryptamine receptor 2B)
- HTR2C (5-hydroxytryptamine receptor 2C)
- IL1B (interleukin 1 beta)
- IL26 (interleukin 26)
- MAP2K1 (mitogen-activated protein kinase kinase 1)
- MAP2K7 (mitogen-activated protein kinase kinase 7)
- MC5R (melanocortin 5 receptor)
- MFHAS1 (multifunctional ROCO family signaling regulator 1)
- MIF (macrophage migration inhibitory factor)
- MOS (MOS proto-oncogene, serine/threonine kinase)
- NECAB2 (N-terminal EF-hand calcium binding protein 2)
- NGF (nerve growth factor)
- NOTCH1 (notch receptor 1)
- NOTCH2 (notch receptor 2)
- NPS (neuropeptide S)
- NPSR1 (neuropeptide S receptor 1)
- NTRK1 (neurotrophic receptor tyrosine kinase 1)
- OR2AT4
- P2RY6 (pyrimidinergic receptor P2Y6)
- PDE8A (phosphodiesterase 8A)
- PDGFRA (platelet derived growth factor receptor alpha)
- PHB1 (prohibitin 1)
- PRKCZ (protein kinase C zeta)
- PRKD2 (protein kinase D2)
- PRXL2C (peroxiredoxin like 2C)
- PTK2B (protein tyrosine kinase 2 beta)
- PTPN11 (protein tyrosine phosphatase non-receptor type 11)
- PTPN22 (protein tyrosine phosphatase non-receptor type 22)
- PTPRC (protein tyrosine phosphatase receptor type C)
- PYCARD (PYD and CARD domain containing)
- SEMA7A (semaphorin 7A)
- SERPINF2 (serpin family F member 2)
- SLAMF1 (signaling lymphocytic activation molecule family member 1)
- TNFRSF11A (TNF receptor superfamily member 11a)
- TREM2 (triggering receptor expressed on myeloid cells 2)
- TRPV4 (transient receptor potential cation channel subfamily V member 4)

Genes annotated directly: involved in, IEA; ISS (6):
ADRB3, C5AR1, FGF1, PDGFB, PDGFRB, TGFB1

Genes annotated directly: involved in, IBA; IEA (11):
ALKAL1, ALKAL2, ARRB2, CRKL, F2RL1, GPER1, LOC100683481, MT-III, PDGFA, PDGFC, PDGFD

GO term: positive regulation of ERK1 and ERK2 cascade
Any process that activates or increases the frequency, rate or extent of signal transduction mediated by the ERK1 and ERK2 cascade.
Identifier: GO:0070374
Synonyms: positive regulation of ERK1 and ERK2 signaling pathway; positive regulation of ERK1 and ERK2 signalling pathway; positive regulation of ERK1/2 cascade; up regulation of ERK1 and ERK2 cascade; up-regulation of ERK1 and ERK2 cascade; upregulation of ERK1 and ERK2 cascade
Parent terms: is a positive regulation of MAPK cascade; is a regulation of ERK1 and ERK2 cascade
Regulates: positively regulates ERK1 and ERK2 cascade
